Organism: Candida dubliniensis CD36
Source: Gene Ontology annotations
Aspect: biological process
Evidence codes: IEA electronic annotation

Genes annotated directly: acts upstream of or within, IEA (5):
CD36_26170, CD36_41840, PFY1, SAC6, TPM2

Further genes annotated to more specific terms (1):
MYO5

GO term: actin cortical patch organization
A process that is carried out at the cellular level and results in the assembly, arrangement of constituent parts, or disassembly of an actin cortical patch, a discrete actin-containing structure found at the plasma membrane in cells, at sites of endocytosis.
Identifier: GO:0044396
Synonyms: actin cortical patch organisation
Parent terms: is a cellular component organization; part of cortical actin cytoskeleton organization
Child terms with annotated genes: actin cortical patch assembly (1)
